GO term: positive regulation of myosin II filament organization
Species: Caenorhabditis elegans
Database: Gene Ontology annotations
Description: Any process that activates or increases the frequency, rate or extent of myosin II filament organization.
Identifier: GO:1904901
Synonyms: positive regulation of myosin II filament organisation; up regulation of myosin II filament organisation; up regulation of myosin II filament organization; up-regulation of myosin II filament organisation; up-regulation of myosin II filament organization; upregulation of myosin II filament organisation
Parent terms: is a regulation of myosin II filament organization; is a positive regulation of cytoskeleton organization; is a positive regulation of supramolecular fiber organization
Regulates: positively regulates myosin II filament organization
Aspect: biological process
Evidence codes: IMP mutant phenotype

Genes annotated directly (3):
- unc-112 (Protein unc-112): involved in, IMP (occurs in body wall musculature) PMID:22761445
- pat-3 (Integrin beta pat-3): involved in, IMP (occurs in body wall musculature) PMID:22761445
- pat-4 (Integrin-linked protein kinase homolog pat-4): involved in, IMP (occurs in body wall musculature) PMID:22761445
